Organism: Homo sapiens
Source: Harmonizome dataset Pathway Commons Protein-Protein Interactions
Set type: interacting protein
Association: protein-protein associations from low-throughput or high-throughput protein-protein interaction data
Measurement: association by data aggregation

Genes (62):
- APP (amyloid beta precursor protein)
- ARHGAP12 (Rho GTPase activating protein 12)
- ATXN3 (ataxin 3)
- CCDC8 (coiled-coil domain containing 8 subunit of 3M complex)
- CNBP (CCHC-type zinc finger nucleic acid binding protein)
- CREBBP (CREB binding lysine acetyltransferase)
- CUL7 (cullin 7)
- DDAH2 (DDAH family member 2, ADMA-independent)
- DNAJC7 (DnaJ heat shock protein family (Hsp40) member C7)
- DUSP9 (dual specificity phosphatase 9)
- E2F1 (E2F transcription factor 1)
- EEF2 (eukaryotic translation elongation factor 2)
- EIF4E (eukaryotic translation initiation factor 4E)
- EIF4G1 (eukaryotic translation initiation factor 4 gamma 1)
- EIF4G2 (eukaryotic translation initiation factor 4 gamma 2)
- EIF4G3 (eukaryotic translation initiation factor 4 gamma 3)
- FANCA (FA complementation group A)
- HGS (hepatocyte growth factor-regulated tyrosine kinase substrate)
- HIPK2 (homeodomain interacting protein kinase 2)
- HNRNPA1 (heterogeneous nuclear ribonucleoprotein A1)
- HSP90AB1 (heat shock protein 90 alpha family class B member 1)
- IQGAP1 (IQ motif containing GTPase activating protein 1)
- MAP2K3 (mitogen-activated protein kinase kinase 3)
- MAPK1 (mitogen-activated protein kinase 1)
- MAPK11 (mitogen-activated protein kinase 11)
- MAPK12 (mitogen-activated protein kinase 12)
- MAPK13 (mitogen-activated protein kinase 13)
- MAPK14 (mitogen-activated protein kinase 14)
- MAPK15 (mitogen-activated protein kinase 15)
- MAPK3 (mitogen-activated protein kinase 3)
- MAPK6 (mitogen-activated protein kinase 6)
- MAPK7 (mitogen-activated protein kinase 7)
- MAPK8 (mitogen-activated protein kinase 8)
- MAPKAPK2 (MAPK activated protein kinase 2)
- MAPKAPK3 (MAPK activated protein kinase 3)
- MARCKSL1 (MARCKS like 1)
- MAX (MYC associated transcriptional regulator X)
- MAZ (MYC associated zinc finger protein)
- MBP (myelin basic protein)
- MKNK2 (MAPK interacting serine/threonine kinase 2)
- MYC (MYC proto-oncogene, bHLH transcription factor)
- NEB (nebulin)
- NRF1 (nuclear respiratory factor 1)
- OBSL1 (obscurin like cytoskeletal adaptor 1)
- PAK2 (p21 (RAC1) activated kinase 2)
- PHAX (phosphorylated adaptor for RNA export)
- PLA2G4A (phospholipase A2 group IVA)
- PPP2CA (protein phosphatase 2 catalytic subunit alpha)
- PPP2CB (protein phosphatase 2 catalytic subunit beta)
- PPP2R1A (protein phosphatase 2 scaffold subunit Aalpha)
- PRKDC (protein kinase, DNA-activated, catalytic subunit)
- RCN3 (reticulocalbin 3)
- RPS6KA4 (ribosomal protein S6 kinase A4)
- RRP1B (ribosomal RNA processing 1B)
- SFPQ (splicing factor proline and glutamine rich)
- SPRY2 (sprouty RTK signaling antagonist 2)
- TAF1 (TATA-box binding protein associated factor 1)
- TCEAL1 (transcription elongation factor A like 1)
- TNIP2 (TNFAIP3 interacting protein 2)
- UBE2D1 (ubiquitin conjugating enzyme E2 D1)
- USP11 (ubiquitin specific peptidase 11)
- VARS1 (valyl-tRNA synthetase 1)

Set: MKNK1
MAP kinase interacting serine/threonine kinase 1. This gene encodes a Ser/Thr protein kinase that interacts with, and is activated by ERK1 and p38 mitogen-activated protein kinases, and thus may play a role in the response to environmental stress and cytokines. This kinase may also regulate transcription by phosphorylating eIF4E via interaction with the C-terminal region of eIF4G. Alternatively spliced transcript variants have been noted for this gene. [provided by RefSeq, Jan 2012] (NCBI Entrez Gene Database, 8569)
Link: http://www.ncbi.nlm.nih.gov/gene/8569
